Disease: spondyloepimetaphyseal dysplasia, Li-Shao-Li type
Species: Xenopus tropicalis
Database: Alliance of Genome Resources disease annotations
Description: A spondyloepimetaphyseal dysplasia that is characterized by childhood-onset defective skeletal development, including disproportionate short stature with relatively short lower limbs, limited joint flexion, premature osteoarthritis-like changes in weight-bearing joints, and low bone mass and that has material basis in heterozygous mutation in the CCN2 gene on chromosome 6q23.
Identifier: DOID:0051046
Synonyms: SEMDLSL
Parent terms: is a spondyloepimetaphyseal dysplasia
Evidence codes: IEA electronic annotation

Associated genes (1):
- ccn2 (cellular communication network factor 2): implicated via orthology, IEA based on CCN2 (Hsa)
